Organism: Macaca mulatta
Source: Gene Ontology annotations
Aspect: molecular function
Evidence codes: IEA electronic annotation

Genes annotated directly (1):
- HEYL (hes related family bHLH transcription factor with YRPW motif like): enables, IEA

GO term: AF-1 domain binding
Binding to an AF-1 protein domain, a ligand-independent transactivation domain which is required for the full transcriptional activity of the receptor.
Identifier: GO:0050683
Parent terms: is a protein domain specific binding
